# ZNF157 (zinc finger protein 157)

Organism: Homo sapiens
Source: ChEA3 tissue library, ovary
Content: genes co-expressed with the factor in samples of this tissue

Co-expressed genes (300):
CIBAR1P2, KRT18P8, ZCCHC4, ZG16, SPATA17, RP3-509I19.1, ACOT1, ARHGAP42P2, SDHCP4, OR8K4P, PA2G4P2, VDAC2P1, Z95114.7, RP11-549B18.3, HMGB3P2, TPM3P2, CDK2AP2P2, AC098817.5, GUCY2GP, AC115617.2, SUPT20HL2, AC098824.6, RP11-43P8.2, AC002519.6, RP5-1059H15.1,
GOLGA6L10, OR7E41P, AC018865.5, RP11-119H12.1, CTD-2207L17.1, UBE2V2P3, UGT1A2P, OR13Z1P, RP11-340I6.5, PTGES3P1, LGALS9DP, AC096664.2, HNRNPA3P10, CCNG1P1, NANOGP4, ADAM24P, AZGP1P2, KY, PTMAP5, AC007325.1, RPL6P30, RP11-472F14.4, AC017035.2, LRRC37A14P, RP11-548K12.2,
RGS13, OR52L1, FBXW11P1, RP11-718B12.1, BP-21201H5.1, ZNF80, NDUFB4P3, CTD-2651B20.4, GLDCP1, DPF3, ZNF540, FCHSD1, KRT17P4, CHORDC2P, TTC36, RPLP1P13, ACOXL, KCNJ5, CH17-78J1.1, RCN1P2, RPL23AP3, LIPT1, RP11-401N16.2, RP11-51L5.7, RPL21P5,
IL18RAP, DUX4L35, XPNPEP3, KRR1P1, KARS1P1, GNGT1, RP11-1267H10.2, PTGIR, SLC31A1P1, BCL2L10, RP11-337A23.5, OR51V1, KCNV1, C2orf42, CLSTN3, ZNF511, RP11-576C12.1, PLA2G10, TCEA1P4, ADAM20, AC007229.3, CYP4F27P, YRDCP2, CHMP4BP1, CCT8P1,
USP8, HSPA8P4, RGN, GBA3, CD300C, POU4F1, ENPP7P8, CEP164P1, KPRP, XXBAC-B476C20.11, F2RL3, MTCO3P40, HNRNPA1P66, AC005102.1, PINLYP, CRHR2, SMUG1P1, RP11-809N15.3, AC005795.1, AF111168.1, RP11-629O19.1, AC138645.2, LIAS, CTD-3107M8.1, RP11-123K3.4,
DDX50P1, RP11-66N5.2, RAD23BP1, CRYZP2, RP11-583F2.1, MARK2P13, TEX13A, AKR1C8, RP11-728L1.1, RP11-360K13.2, FNTAP1, RP11-286B5.1, HNRNPA1P17, PRPF38AP2, EIF4A2P1, MS4A6E, RP11-618I10.2, HMGB1P1, PPP1R27, IQCF2, PRLHR, RP3-476K8.4, PAFAH2, KCTD18, AL135787.1,
SPAG16, RP11-621H8.2, TBXA2R, YRDCP1, TMIGD2, SLC17A8, IGKV1-13, FTH1P21, NFYAP1, CT45A2, RP5-860F19.8, MRRFP1, RP3-407E4.4, NRBF2P4, RP11-723O4.6, SNX19P2, CTD-2228K2.1, AC016561.1, CCL17, NDUFB4P2, PCDHA9, EEF1DP3, SLC47A1P1, MTCO3P21, DPEP2,
WDSUB1, RP11-589F4.2, RP11-267J23.4, NAT1, MTATP8P2, RP11-667M19.9, RP5-1099C19.2, RP11-1134I14.2, AP000568.2, MROH7, RP11-214K3.5, AC006033.22, PRKAR1AP1, LRRC37A9P, MASP1, IGKV1-8, AC002075.3, OR7E163P, HINT1P1, EEF1DP7, MTND4P14, ESRRAP1, HNRNPUP1, RP11-358L22.2, GKAP1,
HMGB3P4, TRIM31, TBCAP1, IQSEC2, KRTAP5-11, ZNF169, RP11-254B13.4, CCDC91, RP11-506H20.2, SLC38A11, RP11-536P16.5, ETFB, MBL1P, HEPACAM2, FTH1P12, TRIM73, OSTCP5, AIPL1, FAM47E-STBD1, MED28P7, LUZP2, STK24, TLNRD1, PEX5, EIF4BP2,
HNRNPA1P6, KRTAP5-1, VWC2, RP11-74K11.1, OR7G3, COQ10A, RP11-624L12.1, GTF2IP7, SLC4A8, RP11-813P10.2, ZNF45, FARP2, GPR26, RBBP4P1, SLC7A14, CENPBD1P, GCKR, AC092881.1, IYD, ANGPTL8, SNHG28, INSYN2B, USP30, KCNK17, ACAD8,
CKS1BP6, GPR3, ANKRD55, IAPP, DDX28, RP11-795F19.5, RP11-47F1.1, ABCC9, SOWAHB, SPMIP5, HNRNPKP5, RP5-1022E24.6, CEP85L, HTN3, COL28A1, OR7E14P, CTB-134H23.3, GTF2IP8, SNRNP27, AC069368.3, AGBL3, RP11-792A8.1, CLRN3, GDPD4, CCL16,
RSL24D1P1, MTND4P21, AP3B2, RNF222, AMT, AC005740.4, SMC1B, WDR87, CAGE1, CLCN4, HMGB1P8, RP11-820K3.3, PIPSL, CALM2P3, PKP1, AC092641.2, CCL15-CCL14, RP3-406A7.5, DQX1, CCDC83, ELAVL3, SIGLEC10, OSTCP6, TMPRSS9, SMPDL3A
